# FANCC

Organism: Homo sapiens
Source: Harmonizome dataset Pathway Commons Protein-Protein Interactions
Set type: interacting protein
Association: protein-protein associations from low-throughput or high-throughput protein-protein interaction data
Measurement: association by data aggregation

Fanconi anemia, complementation group C. The Fanconi anemia complementation group (FANC) currently includes FANCA, FANCB, FANCC, FANCD1 (also called BRCA2), FANCD2, FANCE, FANCF, FANCG, FANCI, FANCJ (also called BRIP1), FANCL, FANCM and FANCN (also called PALB2). The previously defined group FANCH is the same as FANCA. Fanconi anemia is a genetically heterogeneous recessive disorder characterized by cytogenetic instability, hypersensitivity to DNA crosslinking agents, increased chromosomal breakage, and defective DNA repair. The members of the Fanconi anemia complementation group do not share sequence similarity; they are related by their assembly into a common nuclear protein complex. This gene encodes the protein for complementation group C. [provided by RefSeq, Jul 2008] (NCBI Entrez Gene Database, 2176)

Genes (58):
- ATR (ATR checkpoint kinase)
- ATRIP (ATR interacting protein)
- AZIN1 (antizyme inhibitor 1)
- BARD1 (BRCA1 associated RING domain 1)
- BRCA1 (BRCA1 DNA repair associated)
- CAPN1 (calpain 1)
- CAPN10 (calpain 10)
- CDK1 (cyclin dependent kinase 1)
- CENPS (centromere protein S)
- CHEK1 (checkpoint kinase 1)
- CTNNB1 (catenin beta 1)
- DNAJB1 (DnaJ heat shock protein family (Hsp40) member B1)
- EBLN2 (endogenous Bornavirus like nucleoprotein 2)
- EIF2AK2 (eukaryotic translation initiation factor 2 alpha kinase 2)
- FAAP20 (FA core complex associated protein 20)
- FAAP24 (FA core complex associated protein 24)
- FANCA (FA complementation group A)
- FANCD2 (FA complementation group D2)
- FANCE (FA complementation group E)
- FANCF (FA complementation group F)
- FANCG (FA complementation group G)
- FANCI (FA complementation group I)
- FANCL (FA complementation group L)
- FANCM (FA complementation group M)
- GSTP1 (glutathione S-transferase pi 1)
- HES1 (hes family bHLH transcription factor 1)
- HSP90AA1 (heat shock protein 90 alpha family class A member 1)
- HSP90B1 (heat shock protein 90 beta family member 1)
- HSPA1B (heat shock protein family A (Hsp70) member 1B)
- HSPA4 (heat shock protein family A (Hsp70) member 4)
- HSPA8 (heat shock protein family A (Hsp70) member 8)
- HUS1 (HUS1 checkpoint clamp component)
- IK (IK cytokine)
- KRT1 (keratin 1)
- NPM1 (nucleophosmin 1)
- POR (cytochrome p450 oxidoreductase)
- RAD1 (RAD1 checkpoint DNA exonuclease)
- RAD17 (RAD17 checkpoint clamp loader component)
- RAD9A (RAD9 checkpoint clamp component A)
- RFC2 (replication factor C subunit 2)
- RFC3 (replication factor C subunit 3)
- RFC4 (replication factor C subunit 4)
- RFC5 (replication factor C subunit 5)
- RPA1 (replication protein A1)
- RPA2 (replication protein A2)
- RPL18 (ribosomal protein L18)
- RPS27A (ribosomal protein S27a)
- RPS3A (ribosomal protein S3A)
- SPTA1 (spectrin alpha, erythrocytic 1)
- SPTAN1 (spectrin alpha, non-erythrocytic 1)
- STAT1 (signal transducer and activator of transcription 1)
- TCERG1 (transcription elongation regulator 1)
- TOPBP1 (DNA topoisomerase II binding protein 1)
- UBA52 (ubiquitin A-52 residue ribosomal protein fusion product 1)
- UBB (ubiquitin B)
- UBC (ubiquitin C)
- USP14 (ubiquitin specific peptidase 14)
- ZBTB32 (zinc finger and BTB domain containing 32)

Link: http://www.ncbi.nlm.nih.gov/gene/2176
